Relations of Homo sapiens OTUB1 in MSigDB transcription factor motif sets, through Pathway Commons

OTUB1 has its expression controlled by ELK1; MAZ; SF1; SOX5; SP1.